Golgi vesicle prefusion complex stabilization (GO:0048213)
Homo sapiens, miEAA, GO Annotations indirect mature

microRNAs (2):
- hsa-miR-18a-3p
- hsa-miR-615-3p
